Disease: immunodeficiency-centromeric instability-facial anomalies syndrome 2
Species: Rattus norvegicus
Database: Rat Genome Database disease ontology annotations
Description: An immunodeficiency-centromeric instability-facial anomalies syndrome characterized by autosomal recessive inheritance, facial dysmorphism, immunoglobulin deficiency resulting in recurrent infections, and mental retardation that has material basis in homozygous or compound heterozygous mutation in the ZBTB24 gene on chromosome 6q21.
Identifier: DOID:0090009
Synonyms: ICF2; ICF syndrome 2; IMMUNODEFICIENCY-CENTROMERIC INSTABILITY-FACIAL ANOMALIES SYNDROME TYPE 2
Parent terms: is a immunodeficiency-centromeric instability-facial anomalies syndrome
Evidence codes: ISO sequence orthology

Genes annotated directly (1):
- Zbtb24 (zinc finger and BTB domain containing 24): ISO from OMIM; ISO from ClinVar PMID:16199547
